TG(14:1(9Z)/20:4(8Z,11Z,14Z,17Z)/18:4(6Z,9Z,12Z,15Z))
Homo sapiens, Harmonizome dataset HMDB Metabolites of Enzymes

Link: http://www.hmdb.ca/metabolites/HMDB48316
Set type: metabolite
Association: protein-metabolite associations by manual literature curation
Measurement: association by literature curation

Genes (34):
- APOA5 (apolipoprotein A5)
- PNLIPRP2 (pancreatic lipase related protein 2 (gene/pseudogene))
- DGAT1 (diacylglycerol O-acyltransferase 1)
- CPT1B (carnitine palmitoyltransferase 1B)
- CD36 (CD36 molecule (CD36 blood group))
- MOGAT2 (monoacylglycerol O-acyltransferase 2)
- MTTP (microsomal triglyceride transfer protein)
- APOA4 (apolipoprotein A4)
- LIPA (lipase A, lysosomal acid type)
- PNLIPRP1 (pancreatic lipase related protein 1)
- APOB (apolipoprotein B)
- LIPE (lipase E, hormone sensitive type)
- PNPLA4 (patatin like domain 4, phospholipase and triacylglycerol lipase)
- PNLIP (pancreatic lipase)
- APOC3 (apolipoprotein C3)
- CETP (cholesteryl ester transfer protein)
- MOGAT3 (monoacylglycerol O-acyltransferase 3)
- APOE (apolipoprotein E)
- CEL (carboxyl ester lipase)
- APOA1 (apolipoprotein A1)
- CPT2 (carnitine palmitoyltransferase 2)
- MGLL (monoglyceride lipase)
- CPT1A (carnitine palmitoyltransferase 1A)
- LIPF (lipase F, gastric type)
- SLC27A1 (solute carrier family 27 member 1)
- MOGAT1 (monoacylglycerol O-acyltransferase 1)
- PNPLA3 (patatin like domain 3, 1-acylglycerol-3-phosphate O-acyltransferase)
- PLB1 (phospholipase B1)
- P4HB (prolyl 4-hydroxylase subunit beta)
- DGAT2 (diacylglycerol O-acyltransferase 2)
- CES1 (carboxylesterase 1)
- LIPG (lipase G, endothelial type)
- LIPC (lipase C, hepatic type)
- LPL (lipoprotein lipase)
